microRNA set: SRA1
Species: Homo sapiens
Database: miEAA, miRTarBase mature

microRNAs (1):
hsa-miR-218-5p
